CD4-positive, alpha-beta T cell activation
Rattus norvegicus, Gene Ontology annotations

The change in morphology and behavior of a CD4-positive, alpha-beta T cell resulting from exposure to a mitogen, cytokine, chemokine, cellular ligand, or an antigen for which it is specific.

Identifier: GO:0035710
Parent terms: is a alpha-beta T cell activation
Child terms with annotated genes: T-helper 1 cell activation (4); T-helper 2 cell activation (1); CD4-positive, alpha-beta T cell differentiation (60)
Aspect: biological process
Evidence codes: IEA electronic annotation; ISO sequence orthology; ISS sequence or structural similarity

Genes annotated directly (4):
- Cdh26 (cadherin 26): involved in, ISO
- Nkg7 (natural killer cell granule protein 7): involved in, ISO
- Stoml2 (stomatin like 2): involved in, ISS; IEA; ISO
- Rsad2 (radical S-adenosyl methionine domain containing 2): involved in, ISS; ISO

Further genes annotated to more specific terms (63):
Pik3r1 Icos Foxp3 Kmt2a Pax1 Il6 Ctsl Batf Nfkbiz Stat1 Rora Myb Ifitm2 Ifitm3 Ly9 Men1 Fut7 Tbx21 Cracr2a Rc3h2 Lef1 Pdp2 Il6r Icoslg Gata3
Stat6 Tbk1 Mtor Slamf6 Il12a Tox Armc5 Hmgb1 Il21 Nkx2-3 Ncor1 Braf Rc3h1 Atp7a Stat4 Gpr183 Otud5 Il10 Tmem98 Irf4 Stat3 Bcl3 Ascl2 Satb1 Rorc
Entpd7 Il18r1 Pla2g2d Cebpb Foxp1 Il4 Il12b Ap3b1 Ptger4 Sema4a Tnfsf4 Relb Spn
